# microtubule minus-end binding

Organism: Xenopus laevis
Source: Gene Ontology annotations
Aspect: molecular function
Evidence codes: IDA direct assay; ISS sequence or structural similarity

Binding to the minus end of a microtubule.

Genes annotated directly (3):
- camsap1.S (calmodulin regulated spectrin associated protein 1 S homeolog): enables, ISS
- ssx2ip.L (SSX family member 2 interacting protein L homeolog): enables, ISS
- ssx2ip.S (SSX family member 2 interacting protein S homeolog): enables, IDA PMID:23816619

Identifier: GO:0051011
Parent terms: is a microtubule binding
